# autosomal recessive nonsyndromic deafness 1A

Organism: Danio rerio
Source: Alliance of Genome Resources disease annotations
Evidence codes: IEA electronic annotation

An autosomal recessive nonsyndromic deafness that is characterized by prelingual onset with usually stable hearing loss and has material basis in mutation in the GJB2 gene on chromosome 13q12.

Associated genes (2):
- gjb3 (gap junction protein beta 3): implicated via orthology, IEA based on GJB3 (Hsa)
- gjb8 (gap junction protein beta 8): implicated via orthology, IEA based on GJB2 (Hsa), GJB6 (Hsa), Gjb2 (Mmu), Gjb6 (Mmu)

Identifier: DOID:0110475
Synonyms: autosomal recessive deafness 1A; AUTOSOMAL RECESSIVE DEAFNESS TYPE 1A; AUTOSOMAL RECESSIVE NONSYNDROMIC HEARING LOSS 1A; DFNB1A; digenic deafness GJB2/GJB3; digenic deafness GJB2/GJB6
Parent terms: is a autosomal recessive nonsyndromic deafness; is a digenic disease
